Transcription factor: THRA (thyroid hormone receptor alpha)
Species: Homo sapiens
Database: ChEA3 tissue library, retina
Content: genes co-expressed with the factor in samples of this tissue

Co-expressed genes (300):
LRRC75B, PGAP3, PTOV1, MED24, KAT14, MPP2, CSPG5, SEPTIN5, WBP1, FUZ, MAGED2, MAGEH1, KLHL22, POLDIP3, RNF167, NECTIN1, TTYH2, H1-9P, RUSF1, SELENOW, PI4KA, CTC-435M10.3, PPP2R1A, TUBA8, HID1,
IPO13, SIRT2, YIPF3, CPT1C, NKIRAS2, MAPK3, VPS33B, USF2, TUBB4A, CA11, AIFM3, CAMSAP3, CDIPT, ARFGAP2, PATZ1, C16orf96, CSNK1E, MTFR1L, NDUFA1, ACP5, RAB33A, ZNF446, NTNG1, ASMTL, ARNT2,
BAIAP2L2, NDUFB4, NDN, PDK2, WDR83OS, DNAL4, ATP5PO, BBS1, VPS26B, PDIA2, CIRBP, MPI, SMARCB1, UQCRB, EBF4, CNMD, GSPT2, APC2, DCAKD, FAAH, COX6B1, DCTN3, C22orf31, DAB2IP, SMIM26,
RPS11, OPCML, BLCAP, DTX3, PAK6, EPHX3, TBKBP1, CA14, KCNJ12, SLC41A3, MMEL1, CERS4, PRSS30P, APLP1, UQCR10, IL11RA, DENND6B, MPDU1, PCED1A, SEMA4A, IFT122, COMMD6, PIP5K1C, COA3, MEIS3P2,
TMEM94, AXIN2, CACFD1, TMEM205, HACL2, REEP5, KLHDC3, COX7A2L, KLC4, COX6C, SRP14, RP11-163O19.8, ATP5MG, FAM171A2, ZNF629, ZDHHC4, RNF5, SLC6A8, CLEC18A, TAB1, SFTPD, CERS1, P4HTM, PCDHGA3, PLA2G6,
SCG5, GDF11, OGDHL, BCRP3, NRSN2, MPND, TMEM8B, PLXNB1, ACO2, SNTA1, KCTD2, UFC1, ZNF853, RP11-364B14.3, LMF1, RHOBTB2, PHETA2, DENND2A, COQ8B, SLC45A4, TSPYL3, GDPD5, AC004754.3, PGAP4, ARL8A,
TM6SF2, NDUFA7, KAT8, CCDC97, SLC25A11, PIANP, CYP27A1, SLC16A8, MYO7A, CDKN1C, ASPG, COXFA4, UNC13D, NDUFA6, HDAC11, PPP1R13B, RXRB, EFHC2, PTH, TOMM7, UPK3A, NYX, NANOS3, PRKCQ, PLCD1,
SMARCD3, AC093787.1, IFT27, IP6K1, GABARAP, COPZ1, NDUFC1, ATP5MC2, PFDN5, CNNM3, DCAF11, TTLL4, SAMM50, UNC5D, SLC19A1, SLC7A4, C16orf86, SHLD1, OCA2, RENBP, DGCR6, ANAPC13, EIF3K, TM7SF2, INPP5K,
SKIC8, ZNF511-PRAP1, FAM53B, TMEM255A, PCIF1, ADGRL1, IL34, THTPA, SOSTDC1, NDUFA8, UBL7, HLA-U, CHADL, CYP2W1, LARGE2, TMEM86A, PNCK, EOLA1, SEMA4G, ENTPD8, ZNF784, EMC10, GORASP1, LRRN2, BAIAP2,
SOX10, PGAM2, BTC, HIGD2A, CYB5R2, SLC45A2, TRAPPC6A, ZNF671, AC007325.2, GTPBP1, TXN2, TYR, ATP5F1E, SOX9, TMEM9, TMEM98, VPS16, COL9A3, TCEA1P3, AMT, SFRP5, WASH3P, RLN2, TMEM37, FAM32A,
LIPE, USP51, COX7B, PIGU, CDKN1B, DCTN6, PRDX2, COX7C, RTL6, VPS39, ZCCHC3, VPS52, WASH2P, XXBAC-B444P24.10, TMEM254, TOM1, SHBG, PRAP1, GDF1, MAU2, TPRN, SMIM10L2B, SERPINF2, PTGDS, DYRK1B,
ADAD2, TMEM125, LCN10, TEF, SOD1, PYGM, FIS1, PTK2B, GSX2, LMBRD1, SLC29A4, TMEM191B, NRBP1, ATP6AP1, NDUFA13, PNKD, LYRM9, FIZ1, CYB5R1, UBL5, SLC46A1, LRRC43, SESN3, AC144568.4, RNF40
